# 16397240-Table1d

Organism: Homo sapiens
Source: Harmonizome dataset GeneSigDB Published Gene Signatures
Set type: PubMedID
Association: gene-PubMedID associations by PubMedID of publication reporting gene signature
Measurement: association by data aggregation

Genes (9):
BIRC5, CD44, CLDN1, EGFR, EPHB2, EPHB4, LEF1, NRCAM, SOX9

Study: PMID:16397240
Link: http://genesigdb.org/genesigdb/signaturedetail.jsp?signatureId=16397240-Table1d
